# positive regulation of neuron apoptotic process

Organism: Sus scrofa
Source: Gene Ontology annotations
Aspect: biological process
Evidence codes: IBA biological aspect of ancestor; IEA electronic annotation; ISS sequence or structural similarity

Any process that activates or increases the frequency, rate or extent of cell death of neurons by apoptotic process.

Genes annotated directly (4):
- BAX (BCL2 associated X, apoptosis regulator): involved in, IBA; IEA
- CCL3L1 (chemokine (C-C motif) ligand 3-like 1): involved in, ISS; IEA
- RHOA (ras homolog family member A): involved in, ISS
- TGFB2 (transforming growth factor beta 2): involved in, ISS

Genes annotated directly: involved in, IEA (9):
ATF4, BACE1, BBC3, CTNNB1, FOXO3, PCSK9, PRNP, TFAP2B, TNF

Genes annotated directly: involved in, IBA (11):
PAWR, CASP9, LOC641352, F1SV37, CASP10, CASP3, F1SV36, CASP14, CASP7, GSK3A, CASP6

Further genes annotated to more specific terms (1):
FBXW7

Identifier: GO:0043525
Synonyms: positive regulation of programmed cell death, neurons; up regulation of neuron apoptosis; up-regulation of neuron apoptosis; upregulation of neuron apoptosis
Parent terms: is a positive regulation of apoptotic process; is a regulation of neuron apoptotic process
Regulates: positively regulates neuron apoptotic process
Child terms with annotated genes: positive regulation of oxidative stress-induced neuron intrinsic apoptotic signaling pathway (1)
